# mmu-miR-5121

Organism: Mus musculus
Source: Enrichr library TargetScan microRNA 2017
Set type: predicted targets of a microRNA
Resource: http://www.targetscan.org/

Genes (1972):
2900026A02Rik, 6430548M08Rik, A1cf, Aak1, Aass, Abcc1, Abcc4, Abcc6, Abcg4, Abhd14a, Abitram, Abl1, Abl2, Ablim1, Acaa2, Acaca, Acadm, Acp1, Acp2, Acsf3, Acsl6, Actr3, Actr8, Adam12, Adam19,
Adamts5, Adamtsl1, Adar, Adat2, Adcy1, Adcy2, Adcy5, Adcy7, Adgra1, Adgrf1, Adgrg6, Adgrl1, Adipoq, Adnp, Adra2b, Adrb3, Afap1l1, Aff1, Aff2, Aff3, Aff4, Ago4, Agpat3, Agpat4, Agtpbp1,
Agtr1a, Agxt2, Ahcy, Ahcyl1, Ahcyl2, Ahr, Aicda, Aifm1, Ajap1, Ak2, Akap11, Akap13, Akap5, Akap7, Akap8, Akirin1, Akt2, Akt3, Aldh1a3, Aldh5a1, Alkbh7, Alpl, Als2, Ambn, Amer1,
Ammecr1, Amotl1, Amotl2, Amph, Anapc13, Anapc16, Angel2, Ank, Ankfy1, Ankrd22, Ankrd29, Ankrd34a, Ankrd49, Ankrd52, Ankrd6, Anks1b, Ano1, Ano5, Ano7, Ano9, Antxr1, Antxr2, Anxa4, Ap1s3, Ap2b1,
Ap3d1, Apba1, Apbb2, Api5, Apln, Appbp2, Aqp4, Arb2a, Arel1, Arf1, Arf6, Arg2, Arhgap20, Arhgap26, Arhgap31, Arhgap6, Arhgef3, Arhgef37, Arhgef38, Arhgef5, Arid4b, Arid5b, Ark2c, Arl13b, Arl16,
Arl4a, Arl4d, Arl5a, Armc1, Armc6, Armc7, Arnt2, Arrdc2, As3mt, Asap2, Asb1, Asb14, Asb16, Asb4, Ascc2, Ascc3, Asl, Asph, Atad3a, ATAD3B, Atf7ip2, Atg4a, Atoh8, Atosb, Atp11a,
Atp1a2, Atp1b1, Atp1b4, Atp2b1, Atp2b2, Atp7b, Atp8a1, Atpaf1, Atxn1, Atxn7l1, Azi2, B3galt2, B3galt4, B3gat3, B3gnt5, B4galt6, B4galt7, Bace1, Baz2b, Bbx, Bccip, Bcl11a, Bcl11b, Bcl2l2, Bclaf1,
Bdkrb2, Bend3, Bend4, Bend6, Best1, Best2, Bhmt2, Bicra, Bid, Birc6, Bloc1s1, Bloc1s6, Bltp3a, Bmp7, Bmpr2, Bnc2, Borcs6, Brcc3, Brd3, Brd4, Brwd1, Brwd3, Bsdc1, Btc, Btg1,
Bub1b, Bub3, C10ORF107, C10ORF62, C10ORF76, C11ORF71, C11ORF87, C12ORF74, C14ORF28, C15ORF48, C15ORF52, C16ORF52, C16ORF54, C17ORF75, C1ORF21, C1ORF87, C20ORF202, C20ORF24, C22ORF24, C22ORF46, C2cd2, C2ORF68, C2ORF71, C3ORF18, C5ORF15,
C5ORF24, C5ORF51, C5ORF63, C6ORF15, C6ORF223, C6ORF58, C8ORF44, C8ORF46, C8ORF86, C9ORF170, C9ORF47, C9ORF66, Ca13, Cacna1e, Cacna1g, Cacna1s, Cacnb4, Cacng2, Cadps, Calcrl, Calml4, CALML5, Camk1g, Camk2a, Camk2b,
Camkk2, Camsap2, Cand1, Canx, Caskin1, Casq2, Catsper3, Cav2, Cbl, Cbll1, Cbs, Cbx1, Cbx3, Cc2d1a, Ccdc117, Ccdc170, Ccdc190, Ccdc24, Ccdc25, Ccdc32, Ccdc47, Ccdc6, Ccdc68, Ccdc69, Ccdc71l,
Ccne1, Ccnt2, Ccny, Ccser2, Cd164, Cd177, Cd180, Cd2, Cd274, Cd44, Cd47, Cd48, Cd79b, Cd83, Cd84, Cd93, Cd96, Cdc25a, Cdc42ep3, Cdc42ep4, Cdc42se2, Cdc73, Cdcp1, Cdh10, Cdh11,
Cdh24, Cdh8, Cdk14, Cdk16, Cdk5r1, Cdkn2b, Cdr2, Cds2, Cebpg, Celf1, Celf2, Celf5, Celsr1, Cemip2, Cenpo, CENPS-CORT, Cep104, Cep120, Cep63, Cep72, Cerk, Cert1, CES3, Cfap263, Cfap69,
Cfap97, Cggbp1, Cgnl1, Chd1, Chd4, Chd5, Cherp, Chm, Chp2, Chrd, Chrna2, Chrna4, Chst10, Chst7, Chsy3, Chuk, Cimap3, Cirsr, Cisd2, Clba1, Clca2, Clcn4, Clcn5, Cldn11, Cldn12,
Cldn2, Clec2l, Clic4, Clic5, Clic6, Clmn, Clxn, Clybl, Cmklr1, Cmtm3, Cmtm4, Cnksr3, Cnot11, Cnot2, Cnot6, Cnrip1, Cnst, Cntd1, Cntnap2, Cntnap3, CNTNAP3B, Coa4, Col1a2, Col24a1, Col28a1,
Col4a4, Col6a2, Col8a2, Colgalt1, Comp, Cops8, Coro2a, Cort, Cpap, Cpeb2, Cpeb3, Cped1, Cpm, Cpne8, Cpsf6, Cpsf7, Cracr2b, Creb1, Creb3l1, Crebrf, Crhr1, Crim1, Crnkl1, Crtap, Csdc2,
Csmd1, Csnk1g1, Csrnp3, Cst9, Cstf2t, Cstf3, Ctbp2, Ctif, Cttnbp2nl, Ctxn1, Ctxn3, Cul1, Cul4a, Cux1, Cx3cl1, Cxcl12, Cxcl13, Cxcl14, Cxcl9, CXORF36, CXORF40A, Cyb5b, Cyp27b1, Cyp4v3, Daam2,
Dag1, Dapp1, DAZ1, DAZ2, DAZ3, DAZ4, Dazl, Dbndd1, Dbt, Dcaf11, Dcaf7, Dcakd, DCANP1, Dclk1, Dclk3, Dclre1c, Dcun1d5, Ddx3y, Ddx4, Dek, Dennd1b, Dennd2b, Dennd5b, Derl1, Des,
Desi1, Dhodh, Dido1, Dio2, Dip2a, Diras2, Dis3, Disp3, Dkk2, Dlat, Dlg2, Dlx1, Dlx4, Dmrt2, Dnah5, Dnai1, Dnajb1, Dnajb12, Dnajc11, Dnajc30, Dnajc5, Dnlz, Dnm1l, Dnm2, Dnm3,
Dnttip2, Dock3, Dock9, Dph6, Dpy19l2, Dpysl3, Dpysl5, Dqx1, Draxin, Drd5, Dtna, Dtx4, Dusp2, Dusp4, Dynap, Eaf1, Ears2, Ece1, Edem1, Edem3, Edn2, Eeig2, Eepd1, Efemp1, Efna5,
Efr3a, Egln1, Egln3, Eif2ak1, Eif2ak3, EIF2S3, Eif4ebp2, Elf2, Elf4, Elk4, Elovl7, Emcn, Eml5, Eml6, Enah, Endou, Endov, Eng, Enkur, Eno2, Eno4, Enoph1, Enpp5, Enpp7, Entpd1,
Ep400, Epas1, Epb41l3, Epcam, Epha3, Epha7, Epn2, Erbb4, Erc2, Ercc4, Erg, Ermp1, Esco2, Esrp1, Etf1, Etnk1, Ets2, Etv6, Evi5, Exoc2, Exoc5, Exoc6, Eya4, Ezh1, F2r,
F2rl1, F5, F8, Fa2h, Faim2, Fam107a, Fam114a1, Fam120a, Fam120c, Fam13a, Fam149a, Fam163b, Fam170b, Fam185a, Fam204a, Fam20a, Fam216b, FAM218A, Fam234b, Fam241a, Fam241b, Fam43b, Fam76a, Fanci, Farp1,
Fat1, Fat3, Fbln1, Fbxo11, Fbxo21, Fbxo30, Fbxo32, Fbxo33, Fbxo40, Fbxo46, Fcho1, FCRL4, Fem1c, Fermt2, Fgf12, Fgf14, Fgf23, Fgf5, Fgf7, Fgfr4, Fhdc1, Fhip2b, Fhod3, Fkbp15, Fkbp1a,
Fkbp5, Fktn, Flad1, Fmn1, Fmnl2, Fmnl3, Fmo5, Fn1, Fnbp1, Fnip2, Foxe1, Foxk2, Foxn3, Foxp3, Foxp4, Foxred1, Fras1, Frem2, Frmpd4, Frzb, Fstl4, Fut4, Fut9, Fyb1, Fyttd1,
G3bp2, Gabarapl1, Gabbr2, Gabra2, Gabra4, Gabra5, Gabrb3, Gal3st3, Galnt13, Galnt2, Galnt7, Gapvd1, Gas7, Gask1b, Gata6, Gatad2b, Gatc, Gcm1, Gdap1, Gdap2, Gde1, Gdpd5, Get4, Gfer, Gfpt2,
Gfra1, Gfra2, Ghr, Ghsr, Gipc2, Git2, Gja1, Gja3, Gja5, Gjb3, Gjb4, Gjc1, Glce, Gldc, Gldn, Glis3, Glra4, Gls2, Cycs, Gmeb2, Gmppb, Gna12, Gnao1, Gnas, Gnat1,
Gng12, Gng4, Gorab, Gp5, Gpatch8, Gpc4, Gpc6, Gpr12, Gpr137b, Gpr137c, Gpr146, Gpr180, Gpr26, Gpr45, Gpr63, Gprin3, Gpt2, Gpx7, Grb10, Grb7, Grem1, Grhl1, Grhl2, Gria1, Grid1,
Grik2, Grip2, Grk3, Gse1, Gtf2h1, Gtpbp10, Gucd1, Gucy1a1, Gucy1a2, Gucy1b1, Gucy2c, Gxylt1, H13, H2ax, H2az1, H2az2, H6pd, Habp2, Hapln1, Has3, Hc, Hcfc2, Hcn4, Hddc3, Heatr1,
Heca, Hectd2, Hectd3, Helz, Herc2, Hexim1, Hgsnat, Hhex, Hhip, Hip1, Hipk2, Hmga2, Hmgcr, Hmgxb3, Hmox2, Hmx2, Hnrnpa3, Hnrnpdl, Hnrnpul1, Hoga1, Hook1, Hoxa3, Hoxb13, Hoxd10, Hpgd,
Hr, Hs6st1, Hs6st3, Hsd17b12, Hsd3b1, Hsd3b2, Hspb7, Hspb8, Htr7, Htra3, Hyal1, Hydin, Iapp, Ibtk, Icam1, Icos, Icosl, Ift74, Igdcc3, Igdcc4, Igf1r, Igf2, Igf2bp1, Igfbp4, Igfbp5,
Igsf9b, Ikbkb, Ikzf1, Ikzf2, Il11, Il12b, Il17a, Il17d, Il17rb, Il17rd, Il2ra, Il2rg, Il6ra, Impg1, Inhbc, Inka2, Inpp5f, Inpp5j, Insig1, Insig2, Insr, Ints4, Ints7, Ip6k3, Ippk,
Iqce, Iqcj, Iqsec3, Irgq, Irs2, Irx2, Isl1, Isoc1, Itga4, Itgam, Itpk1, Itpka, Itpr3, Jade2, Jak1, Jarid2, Jdp2, Josd1, Jpt1, Jrk, Kank2, Kansl1l, Kat6b, Katnal1, Katnip,
Kbtbd11, Kbtbd13, Kbtbd2, Kcmf1, Kcna1, Kcna6, Kcnab1, Kcnb1, Kcnc1, Kcne1, Kcnh1, Kcnj10, Kcnj11, Kcnj13, Kcnj15, Kcnj6, Kcnj9, Kcnk1, Kcnk16, Kcnk3, Kcnma1, Kcnn3, Kcnq3, Kcnq4, Kcnq5,
Kctd15, Kctd16, Kctd21, Kctd3, Kctd4, Kctd5, Kctd9, Kdg4, Kdm2b, Kdm3b, Kdm7a, KIAA1211, Kif1b, Kif21b, Kif24, Kif26a, Kif3a, Kirrel1, Kirrel2, Kit, Klf12, Klf17, Klf5, Klf8, Klhl18,
Klhl23, Klhl29, Klhl4, Klhl42, Klhl5, Klhl7, KLLN, Kmt2a, Kmt5b, Kremen1, Krit1, Krt71, Krt74, Krt9, Ksr1, Ksr2, L2hgdh, L3mbtl4, LAMB4, Lancl2, LCE2D, Lcor, Ldb2, Ldb3, Ldlrad4,
Lemd3, Leprot, Leprotl1, Lgals3bp, Lgals8, Lgalsl, Lgi2, Lhfpl1, Lhx3, Lhx6, Lig3, Limch1, Limd2, Limk2, Lin28b, Lin54, LINC00598, Lingo3, Lingo4, Lipg, Lman1, Lmo4, Loxl2, Loxl3, Loxl4,
Lpgat1, Lratd2, Lrba, Lrch1, Lrfn2, Lrit2, Lrit3, Lrp11, Lrp1b, Lrp8, Lrrc2, Lrrc4, Lrrc51, Lrrc7, Lrrfip1, Lrrfip2, Lrrk1, Lrrtm2, Lrrtm4, Lsm14b, Lsm3, Lsmem1, Lss, Luzp1, Lyn,
Lypd6, Lysmd3, Lztr1, Mab21l1, Mab21l3, Macc1, Macrod2, Mageb16, Magi2, Magi3, Magt1, Mamdc4, Maml1, Maml3, Man1a2, Man2a2, Maoa, Maob, Map3k12, Map3k13, Map4k4, Map4k5, Mapkapk2, Ebf3, Mapre3, Marchf2,
Marchf3, Marchf5, Marcks, Mark1, Marveld3, Mavs, Mbd1, Mbd4, Mbd5, Mblac1, Mc1r, Mcm3, Mctp2, Mcts1, Mcur1, Mdn1, Mecp2, Mef2a, Mef2c, Mef2d, Megf10, Megf9, Mesd, Mesp1, Hgf,
Metap2, Mettl8, Mfge8, Mfhas1, Mgme1, Micos10, Micu3, Mipol1, Mkln1, Mllt3, Mllt6, Mmaa, Mmrn1, Mn1, Mob1b, Mob4, Moxd1, Mpc1, Mprip, Mpzl1, Mr1, Mrap2, Mro, Mroh6, Mrpl30,
Mrpl52, Mrps27, Msl3, Pip, Msn, Mstn, Mtch2, Mtf1, Mtfmt, Mthfr, Mtmr3, Mtmr7, Mtmr9, Mtrex, Mtx3, Muc15, Mxd4, Mycl, MYEOV, Mylip, Mylk4, Myo19, Myo1d, Myo1h, Myo3b,
Myo5a, Myo5b, Myo6, Myo7b, Myog, Myoz3, Mysm1, Naa11, Naa15, Naa25, Nacc1, Nalf1, Nampt, Nanos1, Nav1, Nbr1, Ncam1, Ncan, Ncbp3, Nck1, Nckap1, Nckap1l, Ncoa2, Ncr3-ps, Ndc1,
Ndor1, Ndst3, Nebl, Necab1, Nefl, Nek11, Neurl1a, Neurod1, Neurod4, Nf2, Nfam1, Nfasc, Nfat5, Nfatc4, Nfe2l1, Nfia, Nfib, Nfkb1, Nfrkb, Nfyb, Nhlrc2, Nhlrc3, Nhsl1, Nipa2, Nipbl,
Nit1, Nkd2, Nmral1, Nmur1, Noct, NOTCH2NL, Nox4, Npl, Cnp, Npr3, Nptx1, Npy1r, Nqo2, Nr1d2, Nr2c1, Nr2e1, Nr2f2, Nr3c1, Nr4a2, Tec, Nr4a3, Nr5a2, Nrarp, Nrg3, Nrip3, Nrp1,
Nrsn1, Nrxn3, Nsd2, Nsl1, Nsun4, Nt5dc2, Nt5dc3, Ntm, Ntrk2, Ntrk3, Nudt11, Nudt16, Nudt21, Nudt3, Numbl, Nup210, Nup50, Nusap1, Nwd1, Odad2, Odf2, Oip5, Onecut2, Opa1, Opn4,
Or5k1, Ormdl1, Osbpl5, Osgepl1, Osm, Otof, Otp, Otud4, Otulinl, Oxnad1, P3h3, Pabir1, Pabir3, Padi3, Pafah1b1, Pagr1a, Pah, Pakap, Palld, Pals1, Pan3, Panx2, Panx3, Pag1, Pappa, Paqr8,
Pard3b, Parm1, Parp8, Parp9, Parva, Pax7, Pax8, Pbrm1, Pcdh18, Pcdh7, Pcdhb3, Pcdhb4, Pcgf2, Pcgf5, Pclo, Pcsk2, Pctp, Pdcd11, Pdcd6ip, Pde10a, Pde11a, Pde12, Pde1b, Pde7a, Pde7b,
Pde8b, Pdgfc, Pdgfrb, Pdxk, Pdzd2, Pdzrn3, Peak1, Perp, Pex13, Pex14, Pex2, Pex5, Pgap6, Pgbd5, Pgk1, Pgpep1, Pgr, Pgrmc2, Phc3, Phip, Phkg2, Phlda1, Phlpp2, Phtf2, Phyhip,
Pi4kb, Pif1, Pigr, Pik3cg, Pik3r1, Pik3r3, Pik3r5, Pikfyve, Pim3, Pip4k2a, Pirt, Pitpna, Pkd2l2, Pkdrej, Pkhd1, Pkia, Pla2g2f, Plag1, Plcb4, Plce1, Plcl1, Plekha1, Plekha6, Plekha7, Pln,
Plp1, Plpbp, Plpp5, Pls3, Plscr4, Plxna1, Plxna2, Plxna4, Plxnb1, Pnma3, Pnma5, Pnrc1, Pogk, Poglut1, Pogz, Pola1, Rpa2, Polr1d, Polr3b, Pomt1, Pomt2, Pou2f1, Ppcdc, Pphln1, Ppie,
Ppif, Ppil2, Ppm1f, Ppm1h, Ppp1r12b, Ppp1r9a, Ppp2cb, Ppp4r4, Ppt1, Prdm1, Prdm10, Prdm15, Prepl, Prkaa2, Prkacb, Prkca, Prkcd, Prkce, Prmt5, Prnd, Prom2, Prpf38a, Prpf4b, Prr5l, Prrc2b,
Prrx1, Prss23, Prss35, Psd3, Psma8, Psme3, Ptar1, Ptbp3, Ptger3, Ptgfrn, Ptgs1, Ptpdc1, Ptpn2, Ptpn21, Ptprb, Ptpre, Ptprk, Ptpro, Ptprt, Pttg1ip, Pura, Purb, Pmp22, Qrich1, R3hdm4,
Rab11fip1, Rab11fip3, Rab11fip4, Rab22a, Rab27b, Rab30, Rab3b, Rab3d, Rab3gap1, Rab6a, Rab6b, Rab8a, Rad17, Rad51ap1, Ralb, Ralgapa2, Ralgapb, Ralgps1, Ralgps2, Ranbp10, Ranbp17, Rap2b, Rapgef5, Rapgef6, Rapgefl1,
Rarb, Rasgrp1, Rassf1, Rassf2, Rassf3, Rassf8, Rb1, Rbak, Rbbp4, Rbfa, Rbl1, Rbm18, Rbms2, Rbms3, Rbmx, Rbmxl1, Rcbtb1, Rcor1, Reep2, Reep6, Reg3g, Rep15, Retreg1, Rffl, Rflnb,
Rfx2, Rfx7, Rgl1, Rgma, Rgmb, Rgs18, Rgs5, Rgs9bp, Rhbdd1, Rhbdf2, Rhobtb1, Rilpl1, Rimkla, Rimklb, Rims1, Rims3, Rin2, Riok2, Rit1, Rita1, Rlim, Rnase9, Rnaseh2b, Rnd2, Rnd3,
Rnf10, Rnf130, Rnf138, Rnf144a, Rnf169, Rnf170, Rnf24, Rnf40, Rnf43, Rnls, Robo2, Rora, Rpain, RPS10-NUDT3, Rps13, Rps6ka3, Rptn, Rragd, Rras, Rras2, Rreb1, Rrp7a, Rspo1, Rsrc2, Rubcn,
Runx1, Ryr2, S1pr3, SAA2-SAA4, Saa4, Sall2, Sall3, Samd12, Samd4, Samd5, Sap30l, Sav1, Sbf2, Sbk1, Scaf11, Scai, Scarb2, Scn2b, Scn7a, Scn8a, Scnn1a, Scrn1, Scube2, Sdc3, Sec14l2,
Sec14l3, Sec22c, Sec24a, Sec62, Sell, Sema3a, Sema4f, Sema6a, Sema6d, Senp1, Sla, Septin11, Septin6, Septin8, Serinc5, Serpina5, Serpinb13, Serpinb5, Sertad2, Sertad4, Sesn2, Sestd1, Setd4, Setd5, Setd7,
Sez6l, Sf3a1, Sf3b3, Sftpa1, Sftpc, Sfxn5, Sgcb, Sgcd, Sgk2, Spp1, Sgpp1, Sgtb, Sh2d4a, Sh3bgrl, Sh3d19, Sh3glb1, Sh3rf1, Sh3rf3, Sh3tc2, Shank2, Shb, She, Shisa6, Shisa9, Shisal1, Shroom1,
Shtn1, Sidt1, Sigmar1, Sik1, Sim1, Sir2l1, Sirpa, Six3, Skap2, Slain1, Slc12a6, Slc12a7, Slc13a5, Slc16a1, Slc16a14, Slc16a6, Slc17a6, Slc22a5, Slc24a2, Slc24a4, Slc25a10, Gda, Slc25a22, Slc25a34, Slc25a43,
Slc25a53, Slc26a1, Slc26a2, Slc26a4, Slc2a10, Slc2a12, Slc2a5, Slc30a8, Slc35a2, Slc35b4, Slc35d1, Slc35f1, Slc36a3, Slc39a14, Slc39a8, Slc39a9, Slc40a1, Slc4a4, Slc5a12, Slc5a7, Slc6a1, Slc6a15, Slc6a17, Slc6a6, Slc71a2,
Slc7a11, Slc7a1, Slc7a2, Slc7a6, Slc9a8, Slc9a9, SLC9C2, Slco3a1, Slco4c1, Slitrk1, Slitrk3, Slitrk5, Slmap, Smad3, Smad9, Smarcc1, Smc2, Smco3, Smcr8, Smdt1, Smim19, Smim20, Smoc1, Smoc2, Smpd4, Smr3a,
SMR3B, Smyd5, Snai3, Snapc5, Snca, Snrnp27, Sntb1, Sntb2, Snx1, Snx19, Snx21, Snx27, Snx5, Snx9, Socs3, Socs4, Sod3, Sorbs2, Sort1, Sox12, Sox21, Sox5, Sox6, Sp8, Sparc,
Spcs3, Specc1l, Spg7, Spin1, Spint1, Spire1, Spock1, Spout1, Spred2, Spry3, Spry4, Spryd7, Spsb4, Spta1, Sptb, Sptbn5, Sptlc3, Spty2d1, Srcap, Srcin1, Srd5a2, Srebf1, Srek1, Srgap1, Srp68,
Srp9, Srpk1, Srprb, Srr, Srrm3, SRRM5, Srsf2, Srsf3, Ss18, Ss18l1, Ssbp3, Ssh1, Ssr1, SSX2, SSX2B, Ssx2ip, SSX5, St7l, St8sia1, St8sia2, Stac, Stag2, Stard8, Steap4, Stimate,
Stk10, Stk16, Stk24, Stk25, Stk32b, Stk35, Stk38, Stmn1, Stmn2, Stn1, Stra6, Strap, Strn, Stum, Stx11, Stx18, Stx2, Stx3, Stxbp4, Styx, Susd2, Suv39h2, Sv2b, Svip, Syk,
Syn1, Synm, Sypl2, Syt13, Syt2, Szrd1, Tab2, Tac4, Tacc1, Taco1, Tacr1, Tada2b, Taf2, Taf4, Tagap, Tanc2, Tap1, Tbc1d15, Tbc1d24, Tbc1d8b, Tbp, Tc2n, Tcea1, Tcf20, Tcf21,
Tcf24, Tcf4, Tcf7, Tcf7l1, Tdrd1, Tdrd6, Tead1, Tecpr2, Telo2, Polk, Tex15, Tex44, Tfcp2l1, Tgfbr2, Tgfbr3, Tgfbrap1, Tgm2, Thap2, Thbd, Them4, Thrb, Thsd4, Thy1, Ticam2, Timeless,
Timp3, Tlcd4, Tlcd5, Tlk1, Tlr7, Tm2d2, Tmed2, Tmed5, TMED7-TICAM2, Tmem117, Tmem128, Tmem144, Tmem150c, Tmem167, Tmem167b, Tmem170b, Tmem181a, Tmem207, Tmem214, Tmem215, Tmem218, Tmem229b, Tmem242, Tmem245, Tmem250,
Tmem33, Tmem47, Tmem50a, Tmem71, Tmem87a, Tmod2, Tmprss11f, Tmprss13, Tmsb10, Tmx4, Tnfrsf1a, Tnfrsf8, Tnfsf15, Tnni1, Tnrc6c, Tns2, Tollip, Tomm34, Top2a, Tor1aip2, Tor4a, Tox2, TPD52L3, Tpx2, Traf6,
Trak1, Trak2, Tram1, Tram2, Treml4, Triap1, Trim2, Trim36, Trim44, Trim58, Trim59, Trim62, Trim66, Trim67, Trim9, Trmt10a, Trmt1l, Trmt2b, Trmt9b, Trp53inp1, Trpm7, Trpm8, Trps1, Tshr, Tshz3,
Tsku, Tsn, Tspan15, Tspan2, Tspan5, Tspan9, Tspyl4, Ttbk2, Ttc39c, Ttc9c, Ttll4, Ttr, Ttyh1, Ttyh2, Ttyh3, Tub, Tubb3, Tusc2, Tut7, Twsg1, Txlna, Txlng, Ube2b, Ube2e2, Ube2g2,
Ube2j2, Ube2k, Ube2ql1, Ube4a, Ubl3, Ubl4a, Ubn2, Ubqlnl, Ubxn10, Ubxn2a, Uck1, Ucp3, Uhmk1, Ulk1, Ulk2, Unc13a, Unc13c, Unc5b, Unc5d, Upb1, Uqcrb, Uqcrq, Usb1, Ush2a, Usp24,
Usp37, Usp47, Usp51, Usp9x, Usp9y, Utrn, Vangl1, Vash2, Vav3, Vcan, Vezf1, Vgll3, Vgll4, Vipr2, Vmac, Vps25, Vps26b, Vps33a, Vps36, Vsig4, Vstm4, Vsx1, Vsx2, Vti1a, Vwa1,
Vwa5b1, WASHC2A, WASHC2C, Wbp11, Wbp1l, Wdfy1, Wdr20, Wdr33, Wdr37, Wdr7, Wdr72, Wfdc5, Wipf1, Wipf2, Wnt16, Wnt5a, Wnt9b, Wscd1, Wwc2, Wwox, Xk, Xkr5, Xkr6, Xkrx, Xpa,
Xpnpep3, Xxylt1, Xylt1, Yipf5, Yipf6, Ykt6, Yod1, Ypel1, Ywhaq, Zbtb14, Zbtb18, Zbtb20, Zbtb34, Zbtb38, Zbtb39, Zbtb40, Zbtb41, Zbtb44, Zbtb5, Zbtb7b, Zc2hc1a, Zc3h12b, Zc3h12c, Zc3h13, Zc3h7b,
Zdhhc21, Zdhhc23, Zdhhc3, Zdhhc8, Zfc3h1, Zfhx4, Zfp106, Zfp14, Zfp182, Zfp217, Zfp280d, Zfp319, Zfp326, Zfp365, Zfp385a, Zfp46, Zfp488, Zfp507, Zfp629, Zfp64, Zfp706, Zhx3, Zkscan17, Zmym2, Zmynd19,
ZNF192P1, ZNF213, ZNF234, ZNF236, ZNF275, ZNF345, ZNF449, ZNF45, ZNF469, ZNF660, ZNF831, Znfx1, Znrf1, Zscan22, Zxda, Zxdb, Zxdc
